# Embryonic_axis

Organism: Homo sapiens
Source: Enrichr library Jensen TISSUES
Set type: genes or proteins expressed in a tissue or cell type
Resource: http://tissues.jensenlab.org/

Genes (15):
CHRD, SNRPA1, WNT8A, EVX2, SETDB2, VENTX, EIF4E1B, ZYG11B, FASTKD4, RIPPLY3, DRAP1, WNT11, CCNK, CTNNB1, FARS2
